microRNA set: ruffle assembly (GO:0097178)
Species: Mus musculus
Database: miEAA, GO Annotations indirect mature

microRNAs (17):
mmu-let-7b-5p, mmu-miR-124-3p, mmu-miR-126a-3p, mmu-miR-129-5p, mmu-miR-149-5p, mmu-miR-1930-5p, mmu-miR-26a-5p, mmu-miR-29a-3p, mmu-miR-29b-1-5p, mmu-miR-3065-5p, mmu-miR-324-3p, mmu-miR-3475-3p, mmu-miR-362-5p, mmu-miR-5114, mmu-miR-5133, mmu-miR-702-3p, mmu-miR-760-3p
